# Ptcra

Organism: Mus musculus
Source: miEAA, miRTarBase mature

microRNAs (5):
- mmu-miR-3097-3p
- mmu-miR-329-3p
- mmu-miR-362-3p
- mmu-miR-544-5p
- mmu-miR-717
